Organism: Candidozyma auris
Source: Gene Ontology annotations
Aspect: biological process
Evidence codes: IEA electronic annotation

Genes annotated directly: acts upstream of or within, IEA (4):
B9J08_000822, B9J08_003241, B9J08_003868, TAO3

GO term: RAM/MOR signaling
An intracellular signaling cascade that starts with the activation of S. cerevisiae Kic1p, which activate Mob2p and Cbk1p. Cbk1p phosphorylates Ace2p, which results in its nuclear translocation, where it regulates transcription of genes involved in polarity and morphogenesis.
Identifier: GO:0062200
Synonyms: morphogenesis Orb6 network; RAM/MOR signaling pathway
Parent terms: is a intracellular signal transduction
